Organism: Homo sapiens
Source: miEAA, NPInter mature

microRNAs (9):
- hsa-miR-130a-3p
- hsa-miR-205-5p
- hsa-miR-218-1-3p
- hsa-miR-223-3p
- hsa-miR-224-5p
- hsa-miR-23a-3p
- hsa-miR-23b-3p
- hsa-miR-23c
- hsa-miR-410-3p

microRNA set: FAM118B
